Organism: Homo sapiens
Source: Alliance of Genome Resources disease annotations
Evidence codes: IAGP association of genotype and phenotype

Associated genes (1):
- CD164 (CD164 molecule): implicated, IAGP

Disease: autosomal dominant nonsyndromic deafness 66
An autosomal dominant nonsyndromic deafness that has material basis in mutation in the CD164 gene on chromosome 6q21.
Identifier: DOID:0110587
Synonyms: autosomal dominant deafness 66; autosomal dominant nonsyndromic hearing loss 66; CD164-RELATED CONDITION; DFNA66
Parent terms: is a autosomal dominant nonsyndromic deafness
